# serine hydrolase activity

Organism: Macaca mulatta
Source: Gene Ontology annotations
Aspect: molecular function
Evidence codes: IBA biological aspect of ancestor; IEA electronic annotation

Catalysis of the hydrolysis of a substrate by a catalytic mechanism that involves a catalytic triad consisting of a serine nucleophile that is activated by a proton relay involving an acidic residue (e.g. aspartate or glutamate) and a basic residue (usually histidine).

Genes annotated directly (6):
- AADAC (arylacetamide deacetylase): enables, IBA; IEA
- PLA2G6 (phospholipase A2 group VI): enables, IEA
- ACHE (acetylcholinesterase): enables, IEA
- RBBP9 (RB binding protein 9, serine hydrolase): enables, IEA
- NCEH1 (neutral cholesterol ester hydrolase 1): enables, IBA; IEA
- BPHL (biphenyl hydrolase like): enables, IBA; IEA

Further genes annotated to more specific terms (191):
C1S, KLK5, RBP3, ACE, PRSS23, PLAU, ST14, PCSK5, KLK8, CSMD2, GZMK, C2, CSMD3, KLK14, PARL, SNRPA1, TMPRSS2, HP, LONP2, KLK10, PCSK2, CTSC, ACR, RHBDL2, MASP2,
LOC722427, KLK9, PRSS27, SEC11A, TMPRSS11E, AZU1, BMP1, KLKB1, A0A5F7Z9Q7, PRSS22, DPP8, TPP2, CELA1, LOC722431, IMMP1L, CTRB2, HTRA4, FAM111B, PRSS16, LOC722432, PREPL, TMPRSS11A, PRSS21, F10, F11,
RHBDL3, DPP10, KLK7, TMPRSS5, LOC144333346, KLK11, DPP6, PRSS54, HABP2, LOC114677048, F3, LOC713144, TMPRSS11D, KLK3, PRSS41, PRSS12, TMPRSS13, CMA1, RHBDD1, ELANE, HTRA1, F6W9V1, OVCH1, DPP4, CTSA,
LOC719436, GZMA, LOC699599, CLPP, CFI, CORO7, F7H7A1, F7, A0A5F7Z7S8, IMMP2L, PRSS35, PCSK1, CFD, UBAC2, PLAT, TLL1, TMPRSS7, PLG, KLK15, SEC11C, PCSK7, PRRG2, LONP1, LOC696079, APEH,
ENDOU, PROC, RELN, MMP8, KLK12, PRSS58, LPA, TMPRSS11F, C1RL, KLK1, PRSS2, MST1, PROZ, GZMM, KLK13, PRSS55, LOC100425930, C1R, RHBDD2, TMPRSS11B, TMPRSS9, PCSK9, PCSK4, CORIN, TYSND1,
FURIN, LOC722420, HGFAC, GZMB, PAMR1, LOC695594, KLK4, F9, A0A5F7ZDX7, A0A5F7ZVW8, PRSS1, PRSS38, F12, TPP1, PRSS56, TMPRSS4, CFB, LOC698506, PRCP, RHBDL1, CPVL, PRSS48, CELA3, PRSS8, HPN,
FAP, CTSH, PRSS36, PRSS33, TMPRSS3, F2, PRSS53, OVCH2, MBTPS1, TMPRSS15, PRSS42, TMPRSS12, MASP1, TPSG1, PRSS43, KLK6, HTRA2, RHBDF1, PRSS47, TLL2, TMPRSS6, RHBDF2, SCPEP1, LOC106992406, LOC709274,
LTF, LOC722413, PCSK6, PRSS50, PRRG4, PREP, CTRL, HGF, FAM111A, HTRA3, DPP9, A0A5F7ZSB2, PRRG3, RHBDD3, CTSG, DPP7

Identifier: GO:0017171
Parent terms: is a hydrolase activity
Child terms with annotated genes: serine-type peptidase activity (191)
